Organism: Homo sapiens
Source: Harmonizome dataset DisGeNET Gene-Disease Associations
Set type: disease
Association: gene-disease associations curated from genetic association studies
Measurement: genetic association by data aggregation from genome-wide association and other genetic association studies

Genes (12):
SMC2, TNF, BGLAP, TLR2, LAMP1, IL23A, IL6, MBL2, TLR4, IL10, SMARCD2, IL1B

Gene list: Ear Inflammation
local accumulation of fluid, plasma proteins and leukocytes in the ear (Mammalian Phenotype Ontology, MP_0001849)
Link: https://www.disgenet.org/browser/0/1/0/C0029877
